# aplasia/hypoplasia involving the femoral head and neck

Organism: Homo sapiens
Source: Harmonizome dataset HPO Gene-Disease Associations
Set type: phenotype
Association: gene-phenotype associations by mapping disease genes to disease phenotypes
Measurement: association by data aggregation

Genes (20):
- IHH (Indian hedgehog signaling molecule)
- SLC39A13 (solute carrier family 39 member 13)
- B3GALT6 (beta-1,3-galactosyltransferase 6)
- MMP9 (matrix metallopeptidase 9)
- CTC1 (CST telomere replication complex component 1)
- IDUA (alpha-L-iduronidase)
- SLC26A2 (solute carrier family 26 member 2)
- POC1A (POC1 centriolar protein A)
- TRPV4 (transient receptor potential cation channel subfamily V member 4)
- TRAPPC2 (trafficking protein particle complex subunit 2)
- COL2A1 (collagen type II alpha 1 chain)
- CANT1 (calcium activated nucleotidase 1)
- RUNX2 (RUNX family transcription factor 2)
- CHST3 (carbohydrate sulfotransferase 3)
- FGFR3 (fibroblast growth factor receptor 3)
- MATN3 (matrilin 3)
- IFT140 (intraflagellar transport 140)
- BMPR1B (bone morphogenetic protein receptor type 1B)
- COMP (cartilage oligomeric matrix protein)
- SHOX (SHOX homeobox)

Link: http://compbio.charite.de/hpoweb/showterm?id=HP:0009108
